# NACUBACTAM

Organism: Homo sapiens
Source: Probes & Drugs

Targets (8):
- AMPC: biochemical pActivity 6.07
- BLA: inhibitor; covalent
- BLACTX-M-14: biochemical pActivity 8.0
- BLATEM-1: biochemical pActivity 7.58
- BLAZ: inhibitor
- KPC-2: biochemical pActivity 6.06
- OXA-1: biochemical pActivity 5.52
- OXA-23: biochemical pActivity 4.33
